# protein/peptide accumulation: decreased (part 2 of 4)

Organism: Saccharomyces cerevisiae S288C
Source: Saccharomyces Genome Database phenotype annotations

Abundance of a specified peptide/protein; production to a certain level.

Genes whose perturbation gives this phenotype, continued:
- TPS2: null, classical genetics, glucose-containing nitrogen starvation media, significant reduction in the levels of GFP-Atg8p relative to wt after nitrogen starvation; measured  PMID:32240040
- CLA4: overexpression, classical genetics PMID:19218422
- TIM54: conditional, classical genetics, permissive temperature (24°C) PMID:9412462; null, classical genetics PMID:17893242
- SUB1: null, classical genetics PMID:15692559
- TIM12: conditional, classical genetics, non-permissive (30°C), 60% of wildtype import and assembly of Mpc3 into mitochondria PMID:31907035
- SND3: null, classical genetics, decreased abundance of the Gag major capsid protein of retrotranposon Ty1 virus-like particles PMID:20498295; null, classical genetics, glucose-starvation, level of Nvj1p is reduced in the null mutant during glucose-starvation PMID:33472077; null, classical genetics, glucose-starvation, level of Vac8p is reduced in the null mutant during glucose-starvation PMID:33472077
- CDC25: conditional, classical genetics, phosphate starvation | permissive temperature (26°C), fail to derepress acid phosphatase after phosphate starvation PMID:2157625; conditional, classical genetics, elevated temperature (37°C), significant reduction in levels of Ume6p PMID:17889668
- YPL199C: null, classical genetics PMID:32234470
- SDO1: null, classical genetics PMID:30938873; null, classical genetics, quantity of manganese‑superoxide dismutase Sod2p is reduced to less than half that found in wt cells PMID:32944219
- RPO26: conditional, classical genetics, elevated temperature (37°C) PMID:8887628
- VAC14: null, classical genetics, levels of Fig4p are greatly diminished in the null mutant PMID:16492811
- AGP2: null, classical genetics, down-regulation of Atp5p and other subunits of the ATP synthase complex: Atp1p, Atp2p, Atp3p and Atp PMID:38776347; null, classical genetics, down-regulation of Lat1p, a subunit of the pyruvate dehydrogenase complex PMID:38776347; null, classical genetics, down-regulation of Lpd1p, the mitochondrial dihydrolipoyl dehydrogenase PMID:38776347; 1 more
- SKI8: null, homozygous diploid, 4 hours in meiosis PMID:15044957; null, classical genetics, decreased abundance of the Gag major capsid protein of retrotranposon Ty1 virus-like particles PMID:20498295
- ILM1: null, classical genetics, marked reduction in the levels of Fks1p with the appearance of immature forms lacking O-glycosylatio PMID:42441850
- DST1: null, classical genetics, Pol II levels are 50-70% of wild-type PMID:25120264
- AIM44: null, classical genetics, decreased accumulation of Rho1p at bud neck after actomyosin ring (AMR) contraction PMID:23468594; null, classical genetics, alpha factor block release, rate of cell cycle related increase in Hof1p is reduced, delay in timing of maximal Hof1p levels, an PMID:24451263
- PTC6: null, classical genetics PMID:17166847
- RTA1: null, classical genetics, reduced expression of Sli1p in the null mutant PMID:39104838
- YTM1: conditional, classical genetics, permissive temperature (25°C) PMID:16287855; overexpression, classical genetics, reduction in the quantity of free 60S ribosomal subunits PMID:20542003
- COX15: reduction of function, classical genetics, 8.6-fold reduction in mean protein abundance in the G95R variant relative to wt PMID:42001949; reduction of function, classical genetics, reduced steady-state levels of core CcO subunits, Cox1p, Cox2p and Cox3p in the mitochondria of the  PMID:42001949
- RRM3: null, systematic mutation set PMID:19683497; null, classical genetics, alpha-factor block release, Sml1p levels remain low after even after bulk genome duplication PMID:21172804
- TAF14: null, classical genetics PMID:16361226
- RPA135: reduction of function, classical genetics PMID:17466624
- CLB3: null, classical genetics, decrease in Cdc5 localization to both spindle pole bodies and nucleus PMID:32553169
- SPB1 (27S pre-rRNA (guanosine2922-2'-O)-methyltransferase): conditional, classical genetics, permissive temperature (30°C) PMID:2673535; conditional, classical genetics, large reduction in 60S ribosomal subunits, relative increase in 40S and appearance of half-mers PMID:15546625
- POB3: conditional, classical genetics, elevated temperature (37°C), levels of nuclear Ace2p in isogenic mother and daughter cells is lower at elevated temperature (symm PMID:32878900; conditional, classical genetics, elevated temperature (37°C), levels of nuclear Ace2p in mother and daughter cells is lower at elevated temperature (symmetric) th PMID:32878900
- MET31: overexpression, classical genetics, decreased expression of Tom70p in young cells PMID:35234609
- MBA1: null, classical genetics, translation of the COB mRNA is slightly decreased in mba1 or mdm38 single mutants but is severely de PMID:20427570; null, classical genetics, translation of the COX1 mRNA is normal in mba1 or mdm38 single mutants but is severely decreased in  PMID:20427570; null, classical genetics, reduction in the levels of Cox1p, and Cox13p, subunits of the mitochondrial respiratory chain comple PMID:30091672; 2 more
- RPL1A: null, classical genetics, strain shows no obvious growth defects PMID:7651424
- RCF2: null, systematic mutation set PMID:25721128
- HIT1: null, classical genetics PMID:25170085
- TIM22: repressible, classical genetics PMID:8955274; conditional, classical genetics, 50% of wild-type import and assembly of Mpc3 at permissive temperature PMID:31907035; conditional, classical genetics, 60% of wild-type import and assembly of Mpc2 at permissive temperature PMID:31907035
- AIM34: overexpression, classical genetics, decreased levels of mitochondrial proteins relative to wt due to reduced translation PMID:35779633
- SYO1: null, classical genetics, reduced temperature (20°C), polysome profile indicates a defect in biogenesis of the large ribosomal subunit PMID:19806183
- MGE1: conditional, systematic mutation set, permissive temperature (23°C) PMID:25721128
- BEM2: null, classical genetics PMID:17914457
- SPT4: null, classical genetics, levels reduced to about one third of those of wildtype cells PMID:20042611
- PET111: overexpression, classical genetics, Cox1p levels are dramatically reduced due to translational inhibition; steady-state levels of Cox2p, PMID:15916616; null, systematic mutation set, reduced expression of Arg8m, a synthetic Arg8p adapted to the mitochondrial genetic code and integra PMID:32904421
- UBA3: null, classical genetics PMID:16361226
- HEM25: null, classical genetics, Cor1p levels markedly decreased in mitochondrial extracts PMID:27476175; null, classical genetics, Cor2p levels markedly decreased in mitochondrial extracts PMID:27476175; null, classical genetics, cytochrome B levels reduced by ~80% in mitochondrial extracts PMID:27476175; 2 more
- IBA57: null, classical genetics, mitochondrial expression of Cox2p is decreased PMID:29343425; null, classical genetics, mitochondrial expression of Rip1p is decreased PMID:29343425
- FLX1: null, systematic mutation set PMID:25721128
- GCR1: overexpression, classical genetics, decreased expression of Tom70p in young cells PMID:35234609
- CMC1: null, classical genetics PMID:19703468; null, systematic mutation set PMID:25721128
- TUB1: unspecified, classical genetics, reduced levels of α-tubulin in strains containing an intron-less TUB1 PMID:37675603
- DBP3: null, classical genetics, polysome profile reveals deficit of 60S ribosomal subunits relative to 40S PMID:9032262
- LCB4: null, systematic mutation set, reduced expression of Arg8m, a synthetic Arg8p adapted to the mitochondrial genetic code and integra PMID:32904421
- MAM33: null, classical genetics, Mrx6p is virtually undetectable in the null mutant PMID:41533588
- THP1: null, classical genetics PMID:16361226
- TAF8: conditional, classical genetics, elevated temperature (37°C), decreased recruitment of TBP to the RPS5 promoter PMID:12840001
- MSE1: null, systematic mutation set, reduced expression of Arg8m, a synthetic Arg8p adapted to the mitochondrial genetic code and integra PMID:32904421
- SNU66: null, classical genetics, reduced temperature (20°C), polysome profile indicates a defect in biogenesis of the large ribosomal subunit PMID:19806183
- LOC1: null, classical genetics PMID:18423200
- NIP1: repressible, classical genetics, polysome levels are reduced while monosomes and ribosomal subunit levels are increased PMID:9722586
- SPE3: null, systematic mutation set PMID:25721128
- NAT1: null, classical genetics PMID:17541948; null, classical genetics, nonfermentable carbon source, levels drastically reduced PMID:26296886; null, classical genetics, nonfermentable carbon source, reduction in levels of Atg32p in glycerol grown cells where it is transiently elevated in wt cells PMID:26296886
- HAC1: overexpression, classical genetics, decreased expression of Tom70p in young cells PMID:35234609; null, classical genetics, 25% reduction in the levels of Rpt3p, an ATPse of the 19S regulatory particle, compared to wt in unt PMID:42666081
- CDH1: overexpression, classical genetics PMID:9334304; overexpression, classical genetics, alpha-factor block release PMID:18500339; overexpression, classical genetics, mitotically arrested cells (cdc20 depletion), increased degradation of Clb2p PMID:19387440
- MIM1: null, classical genetics, reduced temperature (20°C), mitochondrial levels of some TOM complex components reduced PMID:17974559; null, classical genetics, levels of assembled TOM (translocase of outer membrane) complex are reduced PMID:22467864; null, classical genetics, reduced steady-state levels in mitochondria PMID:32348752
- BTS1: overexpression, classical genetics PMID:19776008
- PRP22: conditional, systematic mutation set, permissive temperature (23°C) PMID:25721128
- COQ10: null, systematic mutation set PMID:25721128
- UTP25: repressible, classical genetics, polysome profile indicates a defect in biogenesis of the small ribosomal subunit PMID:19806183; repressible, classical genetics, shift in 60S:40S ribosomal subunit ratio from 1.4 to 6.5 PMID:20528918
- DBF4: overexpression, classical genetics, alpha factor block release, significant reduction in the levels of Eco1p throughout the cell cycle; levels are very low upon rel PMID:28918948
- SET1: null, classical genetics, minor decrease in the levels of Est3p, a telomerase subunit PMID:36416860; null, classical genetics, significant reduction in the levels of Stn1p, a telomere maintenance factor and subunit of the CST c PMID:36416860; null, classical genetics, slight but significant reduction in the levels of Cdc13p, a telomere maintenance factor and subunit  PMID:36416860
- TTI1: conditional, classical genetics, permissive temperature (30°C) PMID:21552543
- SDH4: null, systematic mutation set, reduced expression of Arg8m, a synthetic Arg8p adapted to the mitochondrial genetic code and integra PMID:32904421
- CDC33: conditional, classical genetics, elevated temperature (38°C), decreased quantity of polysomes, and increased 80S (monosome) levels PMID:19338753
- THO2: null, classical genetics, Pol II levels are 50-70% of wild-type PMID:25120264
- MPS1: conditional, classical genetics, permissive temperature PMID:19269975
- LAS1: conditional, classical genetics, elevated temperature (37°C) PMID:22083961
- BIG1: reduction of function, classical genetics, reduction in the vacuolar protein levels of Vph1p, Vma2p, Vma8p and Vma4p, V-ATPase components PMID:39259764; repressible, classical genetics, significant decrease in the vacuolar and total cell extract levels of Vph1p, a V0 domain component PMID:39259764; repressible, classical genetics, significant decrease in the vacuolar protein levels of Vma2p, a V1 domain component PMID:39259764; 1 more
- UBP10: null, classical genetics, decreased levels of free ubiquitin PMID:30207830; null, classical genetics, decreased stability of Dbf4p; expressed at lower levels PMID:30207830
- UBP13: null, classical genetics, degradation of misfolded cytosolic QC substrate Ste6* is slightly faster than wt; 20% remaining comp PMID:32401766
- YGR054W: overexpression, classical genetics, 2-fold reduction in the levels of Ccw14p PMID:38011112; overexpression, classical genetics, 2-fold reduction in the levels of Sun4p PMID:38011112; overexpression, classical genetics, 2-fold reduction in the levels of Tos1p PMID:38011112; 1 more
- JIP5: repressible, classical genetics, polysome profile indicates a defect in biogenesis of the large ribosomal subunit PMID:19806183
- BIK1: null, classical genetics, ChIP, substantial reduction in level of Mcd1p at the 2-micron plasmid STB locus as measured by ChIP PMID:28004422
- RPL19A: null, systematic mutation set PMID:25721128
- TIM13: null, classical genetics PMID:10051608
- TPK3: null, classical genetics, decreased levels of cytochrome b (20%), cytochrome c (50%) and cytochrome aa3 (slight reduction); re PMID:19897478
- NIP7: conditional, systematic mutation set, permissive temperature (23°C) PMID:25721128
- IPI1: conditional, classical genetics, elevated temperature (37°C), significant reduction in 60S ribosomal subunits, relative to 40S and appearance of half-mer polysome PMID:15528184; conditional, systematic mutation set, permissive temperature (23°C) PMID:25721128
- RRP6: null, classical genetics PMID:17704127; reduction of function, classical genetics PMID:17704127; null, classical genetics, elevated temperature (37°C), quantity of Psa1p, a protein involved in glycosylation, is decreased relative to wt PMID:33439673
- CAP1: null, classical genetics PMID:1447293
- MEU1: null, classical genetics, downregulation of ergosterol biosynthesis pathway enzymes, Erg1p, Erg3p, and Erg24p, in the null mut PMID:40375736; null, classical genetics, reduced levels of 40S ribosomal subunit protein Rps18bp in the null mutant and in wt after treatment PMID:40375736; null, classical genetics, reduced levels of 60S ribosomal protein Rpl40ap in the null mutant and in wt after treatment with an PMID:40375736; 1 more
- SLM6: null, systematic mutation set PMID:25721128
- TEL2: conditional, classical genetics, permissive temperature (30°C), levels of Tel1p reduced to ~ 60-80% of normal PMID:18334620; conditional, classical genetics, permissive temperature (30°C), levels of Mec1p reduced to ~ 60-80% of normal PMID:19029808; conditional, classical genetics, permissive temperature (30°C) PMID:21552543
- EMC4 (chaperone EMC4): null, classical genetics PMID:31956032; null, classical genetics, decreased levels of Dip5p, a membrane protein and potential EMC client PMID:32494008; null, classical genetics, decreased levels of Ena1p, a membrane protein and potential EMC client PMID:32494008; 7 more
- PUP2: reduction of function, classical genetics, YPG, reduction in the levels of Prx1p, a mitochondrial peroxiredoxin in both total cellular extract and t PMID:40180294
- MRPL6: null, systematic mutation set, reduced expression of Arg8m, a synthetic Arg8p adapted to the mitochondrial genetic code and integra PMID:32904421
- RRS1: conditional, classical genetics, elevated temperature (37°C), accumulation of halfmer polysomes reflecting a subtle decrease in the quantity of free 60S subunits PMID:21822217; conditional, systematic mutation set, permissive temperature (23°C) PMID:25721128
- PXA2: null, classical genetics, reduction in the intensity of Pxa1p in the null background, although residual Pxa1p is still sorted  PMID:37028652
- DIB1: repressible, classical genetics PMID:25434003
- DFG16: null, classical genetics, protein levels significantly reduced PMID:23019326; null, homozygous diploid, competitive growth, increased levels of non-phosphoryated protein PMID:23019326
- CDC37 (Hsp90 co-chaperone CDC37): reduction of function, classical genetics, strong reduction in the levels of Hog1p relative to the control PMID:17220467
- YTA12: null, classical genetics, reduction in mature form and precursor accumulates PMID:19019989
- VPS61: null, systematic mutation set, reduced expression of Arg8m, a synthetic Arg8p adapted to the mitochondrial genetic code and integra PMID:32904421
- RPL31A: null, classical genetics PMID:18829863
- RIB7: conditional, systematic mutation set, permissive temperature (23°C) PMID:25721128
- MRPL22 (mitochondrial 54S ribosomal protein uL22m MRPL22): null, systematic mutation set, reduced expression of Arg8m, a synthetic Arg8p adapted to the mitochondrial genetic code and integra PMID:32904421
- MIC10: null, classical genetics, steady-state level of Aim37p is decreased by 80% PMID:21987634
- MXR2: null, classical genetics PMID:20799725
- NFU1: null, classical genetics PMID:16361226; dominant negative, classical genetics, decreased accumulation of Rip1p, a mitochondrial Rieske iron-sulfur protein PMID:27532773; dominant negative, classical genetics, decreased accumulation of succinate dehydrogenase, a Fe/S cluster containing protein PMID:27532773; 1 more
- TSR3: null, classical genetics, polysome profile indicates a defect in biogenesis of the small ribosomal subunit PMID:19806183
- INO4: null, systematic mutation set, reduced expression of Arg8m, a synthetic Arg8p adapted to the mitochondrial genetic code and integra PMID:32904421
- FPR1: null, classical genetics, significant decrease in the production of heterologously expressed Aspergillus oryzae α-amylase in t PMID:35508267
- GLN3: null, classical genetics, long-term YPD cultures in stationary phase, 5-15% relative to wild-type cells PMID:15948967
- UBR2: null, classical genetics, levels of aggregates reduced 14 hours after induction; 14 hours after induction PMID:21931558
- CDC53: conditional, classical genetics, permissive temperature (30°C) PMID:17028344
- SFP1: null, systematic mutation set, reduced expression of Arg8m, a synthetic Arg8p adapted to the mitochondrial genetic code and integra PMID:32904421
- SUR1: null, classical genetics, steady-state levels reduced; ~ 40-60% PMID:22553352
- MSN2: null, classical genetics, expression of Uip4p in downregulated in the null mutant relative to wt PMID:41757620
- PMP3 (Pmp3p): null, classical genetics, abundance of many plasma membrane proteins including: Ena1p, Ena2p, Pdr5p, Snq2p, Zeo1p, Ftr1p, Fet4 PMID:26303201
- TPK1: null, classical genetics, bleomycin, decreased accumulation of Clb3p in nocodazole-arrested cells treated with DNA damaging agent bleomyc PMID:34244791
- RPS16A: null, classical genetics, significant decrease in the production of heterologously expressed Aspergillus oryzae α-amylase in t PMID:35508267
- ESA1: conditional, classical genetics, elevated temperature (37°C) | alpha factor block release, Cln2p protein synthesis occurs later and at lower levels after alpha factor removal relative to wt PMID:35735140
- SCD6: overexpression, classical genetics, decreased levels of Ctt1p upon overexpression; dependent on the RGG motif PMID:41517915
- MET28 (Met28p): overexpression, classical genetics, decreased expression of Tom70p in young cells PMID:35234609
- EMC2: null, classical genetics PMID:31956032
- RIM15: null, classical genetics, stationary phase, reduced expression of Hsp26p during entry into quiescence PMID:23273919; null, classical genetics, nitrogen starvation, partial block in the induction of Atg7p and Atg8p in response to nitrogen starvation PMID:25660547; null, classical genetics, glucose-containing nitrogen starvation media, reduction in the levels of GFP-Atg8p relative to wt after nitrogen starvation; measured in a pep4 nu PMID:32240040; 1 more
- NPR2 (nitrogen permease regulating protein NPR2): null, systematic mutation set, reduced expression of Arg8m, a synthetic Arg8p adapted to the mitochondrial genetic code and integra PMID:32904421
- TSR4: conditional, classical genetics, elevated temperature (37°C) PMID:31182640; repressible, classical genetics, deficit of 40S relative to 60S subunits, indicating a role in 40S biogenesis PMID:31182640
- PHO85: null, classical genetics PMID:16361226
- KCS1: null, systematic mutation set, reduced expression of Arg8m, a synthetic Arg8p adapted to the mitochondrial genetic code and integra PMID:32904421
- PSD1 (phosphatidylserine decarboxylase 1): null, classical genetics, nonfermentable carbon source (2% glycerol) PMID:19221197; null, systematic mutation set PMID:25721128
- GCN4: null, classical genetics, nitrogen starvation, starvation induced increase in Atg41p levels reduced by 40% PMID:26565778; overexpression, classical genetics, Observed decrease in amount of and aggregates of GFP-amyloid-beta42 PMID:31962153; null, classical genetics, nitrogen starvation, induction of Art2p in response to nitrogen starvation is eliminated PMID:32744498; 1 more
- NGL2: null, systematic mutation set, reduced expression of Arg8m, a synthetic Arg8p adapted to the mitochondrial genetic code and integra PMID:32904421
- PGA3: repressible, classical genetics, slightly decreased levels of mature Gas1p PMID:16943325
- CHC1 (clathrin heavy chain): null, classical genetics, very low levels of Sch9p in the null mutant PMID:38949052
- CMC2: null, classical genetics PMID:19703468
- BCP1: repressible, classical genetics, polysome profile indicates a defect in biogenesis of the large ribosomal subunit PMID:19806183
- KAR4: null, homozygous diploid, meiosis, level of Ime1p is reduced ~2-fold relative to wt over the first 12 hours of meiosis PMID:37603553
- PET191: null, classical genetics PMID:19703468
- YPL080C: null, systematic mutation set PMID:25721128
- BFR2: repressible, classical genetics, polysome profile indicates a defect in biogenesis of the small ribosomal subunit PMID:19806183
- ATP17: null, systematic mutation set, reduced expression of Arg8m, a synthetic Arg8p adapted to the mitochondrial genetic code and integra PMID:32904421
- TRS85: null, classical genetics, maturation of proaminopeptidase I is defective; can be rescued by starvation induction PMID:16079147; null, classical genetics, accumulation of the precursor form, indicative of a defect in selective macroautophagy via the CVT p PMID:16874038
- BUD27: null, classical genetics PMID:26423792
- VPS63: null, systematic mutation set, reduced expression of Arg8m, a synthetic Arg8p adapted to the mitochondrial genetic code and integra PMID:32904421
- HEF3: null, classical genetics, decreased levels of Sod2p independent of the growth condition PMID:33260587
- TIF1: null, homozygous diploid, nitrogen starvation (SLAD), reduction in the levels of Ste12p to 0.74 that of wt cells under filamentation-inducing conditions PMID:17041186
- NOP1: repressible, classical genetics, polysome profile indicates a defect in biogenesis of the small ribosomal subunit PMID:19806183
- RPS29B (40S ribosomal protein uS14 RPS29B): null, classical genetics, polysome profile indicates a defect in biogenesis of the small ribosomal subunit (SSU) PMID:40884398; null, classical genetics, reduced levels of SSU component Rps26a/bp in the null mutant relative to wt PMID:40884398
- RPL21A: null, classical genetics PMID:16361226
- YHC1: conditional, systematic mutation set, permissive temperature (23°C) PMID:25721128
- CAF20: null, homozygous diploid, nitrogen starvation (SLAD), reduction in the levels of Ste12p to 0.53 that of wt cells under filamentation-inducing conditions PMID:17041186; null, classical genetics, reduction in the levels of Ste12p to ~ 0.15 that of wt cells PMID:30136257
- VMA21: null, systematic mutation set, reduced expression of Arg8m, a synthetic Arg8p adapted to the mitochondrial genetic code and integra PMID:32904421
- RRD1 (peptidylprolyl isomerase RRD1): overexpression, classical genetics, Observed decrease in amount of and aggregates of GFP-amyloid-beta42 PMID:31962153
- AFG2: repressible, classical genetics, polysome profile indicates a defect in biogenesis of the large ribosomal subunit PMID:19806183; conditional, classical genetics, elevated temperature (37°C), decreased levels of Sqt1p PMID:23045392
- DBP6: repressible, classical genetics, reduction in 60S subunits, 80S monosomes, and polysomes, with an increases in half-mer polysomes PMID:9528757
- GPI16: repressible, classical genetics, depletion of Gpi16p results in destabilization of Gpi8p PMID:11598210
- IXR1 (DNA-binding transcription repressor IXR1): null, classical genetics, ~0.2 of wild-type expression, ~0.5 of wild-type in iron-deficient media; decreases to ~0.25 of wild- PMID:32147528
- EMC6: null, classical genetics PMID:31956032; null, classical genetics, decreased levels of Dip5p, a membrane protein and potential EMC client PMID:32494008; null, classical genetics, decreased levels of Ena1p, a membrane protein and potential EMC client PMID:32494008; 7 more
- FCF2: repressible, classical genetics, polysome profile indicates a defect in biogenesis of the small ribosomal subunit PMID:19806183
- HEL2: overexpression, classical genetics, plasmid-based duplication of HEL2 results in a significant reduction in ubiquitin signal in aneuploi PMID:41248159
- CDC5: conditional, classical genetics, elevated temperature (34.5°C), reduction in the quantity of active GTP-bound Rho1p PMID:16763112
- NMD3: conditional, classical genetics, elevated temperature (37°C) PMID:10022925
- TIM9: repressible, classical genetics PMID:9889188
- URB1: reduction of function, classical genetics, 30% reduction in free 60S subunits, an increase in accumulation of half-mer polysomes and a decrease PMID:15208443
- DAK2: null, systematic mutation set, reduced expression of Arg8m, a synthetic Arg8p adapted to the mitochondrial genetic code and integra PMID:32904421
- BCS1: conditional, classical genetics, elevated temperature (36°C), Rip1p fails to accumulate when Complex III is unassembled PMID:19285991; reduction of function, classical genetics, Rip1p fails to accumulate when Complex III is unassembled PMID:19285991; reduction of function, classical genetics, Rip1p fails to accumulate when Complex III unassembled PMID:19285991
- RGT2: activation, classical genetics, 2% galactose, glucose-independent degradation PMID:17586499
- BUD23: null, classical genetics, polysome profile indicates a defect in biogenesis of the small ribosomal subunit PMID:19806183
- RCF1: null, classical genetics PMID:22342701
- CYC8: null, homozygous diploid, most cells lack a detectable signal, and remainder have a weak signal at the bud tip PMID:11452010
- SLM3: null, systematic mutation set PMID:25721128
- CUE2: null, classical genetics PMID:32234470
- IRC25 (Irc25p): null, classical genetics PMID:33742650
- ATP15: null, systematic mutation set, reduced expression of Arg8m, a synthetic Arg8p adapted to the mitochondrial genetic code and integra PMID:32904421

Child terms with annotated genes: protein/peptide accumulation: decreased (Calcofluor White) (1); protein/peptide accumulation: decreased (ethanol) (8); protein/peptide accumulation: decreased (methyl methanesulfonate) (34); protein/peptide accumulation: decreased (hydrogen peroxide) (11); protein/peptide accumulation: decreased (cycloheximide) (3); protein/peptide accumulation: decreased (2-hydroxypropanoic acid) (2); protein/peptide accumulation: decreased (glucitol) (1); protein/peptide accumulation: decreased (lithium chloride) (5); protein/peptide accumulation: decreased (glycerol) (1); protein/peptide accumulation: decreased (1,4-dithiothreitol) (1); protein/peptide accumulation: decreased ((S)-azetidine-2-carboxylic acid) (2); protein/peptide accumulation: decreased (nocodazole) (1); protein/peptide accumulation: decreased (sodium chloride) (3); protein/peptide accumulation: decreased (L-1,4-dithiothreitol) (1); protein/peptide accumulation: decreased (dimethyl diselenide) (2); protein/peptide accumulation: decreased (sirolimus) (2); protein/peptide accumulation: decreased (chlorpromazine) (1); protein/peptide accumulation: decreased (N-(3-oxododecanoyl)-L-homoserine lactone) (1); protein/peptide accumulation: decreased (oleic acid) (1); protein/peptide accumulation: decreased (patulin) (1); protein/peptide accumulation: decreased (bisphenol A) (1); protein/peptide accumulation: decreased (4-nitroquinoline N-oxide) (1); protein/peptide accumulation: decreased (amitrole) (1)
